# HCC95 LUNG TenPx11

Organism: Homo sapiens
Source: Enrichr library CCLE Proteomics 2020
Set type: proteins with high abundance in a cell line or tissue by mass spectrometry
Resource: https://portals.broadinstitute.org/ccle

Genes (311):
ABCC5, ABCC8, ABTB3, ACAP2, ACAP3, ACHE, ACKR3, ADAP2, ADH7, ADPRS, AFF3, AIMP2, AKAP4, AKR1B10, AKR1B15, AKR1C1, AKR1C2, AKR1C3, AKR1D1, ALG12, ALG13, ALG2, AMIGO2, ANAPC2, ANAPC4,
ANAPC5, ANAPC7, ANKRD35, ANXA8, APIP, APOM, APTX, ARB2A, ARMC8, ASH2L, ATF6B, ATN1, ATP8B3, ATPSCKMT, BAG4, BAK1, BCAN, BRCC3, BRWD3, BTBD9, BTG3, C5orf15, C8orf33, CAT, CAV1,
CAV2, CCDC127, CD44, CDC16, CDC23, CDC27, CDC42SE2, CDH13, CDH8, CDNF, CEP15, CHGA, CLDN11, COL17A1, COL21A1, COL25A1, CRISP3, CRISPLD2, CRYBG3, CTDP1, CYP2S1, CYP4F11, CYP4F12, CYP4F3, DBR1,
DCUN1D1, DHX36, DHX40, DHX8, DIPK2A, DNAJB6, DNAJC15, DSCC1, DUSP14, ECE2, EFNA5, EFNB3, EGFR, EHF, EIF2A, ELN, EMG1, ENPP5, ERAP1, ERGIC3, ERLIN2, ESF1, F3, FABP2, FAM151A,
FAM186A, FAM8A1, FASTK, FAT1, FBXO21, FBXO22, FBXO38, FBXO45, FCF1, FEM1A, FEM1B, FGF13, FGFBP1, FLYWCH1, FMO3, FRMD8, FSAF1, FTSJ3, FUT1, FZD1, GBP6, GCLC, GCLM, GEMIN5, GINS2,
GNA15, GPC1, GPRIN1, GRP, GTF3C4, H1-4, H3-3A, HBG1, HEATR6, HENMT1, HHIPL2, HS6ST2, HSPB1, IFNGR1, IFRD1, IKBKB, IL17RD, IL1R2, IL1RAP, INA, INTS14, IPO8, ISL2, ITLN2, ITM2B,
JADE1, KCTD15, KDSR, KIAA1614, KIF13A, KIF1B, LAMA1, LAMP3, LCLAT1, LDOC1, LIN37, LPCAT3, LRRCC1, LSG1, LYRM7, LZTR1, MARK4, ME1, MEP1A, MISO1, MLF2, MMP7, MOB3C, MORC4, MTRFR,
MYH4, MYO18B, MYO3B, MYSM1, NALCN, NAT10, NCKAP5, NEB, NECTIN1, NEK1, NELFCD, NEU3, NEUROD1, NFIL3, NIP7, NIPSNAP3B, NOC4L, NOL11, NOL7, NOP16, NOXO1, NR0B1, NRG1, NTPCR, OPA1,
OTC, PADI3, PAPOLG, PARL, PCDHB5, PCOLCE2, PCSK2, PCYT1A, PCYT1B, PDHX, PEX5, PGD, PHLDA1, PHLDA3, PHYKPL, PID1, PIPOX, PLPBP, POLB, PRNP, PTPRZ1, PTX3, PURG, PUS7, PYCR2,
RAD54L, RANBP17, RANBP6, RBM18, RBM23, RCL1, RECQL5, RNF187, RNF31, RPUSD2, RTBDN, RXRA, S100A2, SART3, SCPEP1, SDC1, SDK2, SEMA5B, SENP2, SENP5, SERPINB13, SETD5, SHC3, SI, SLC20A2,
SLC24A5, SLC25A42, SLC27A6, SLC30A7, SLC3A2, SLC45A4, SLC46A1, SLC7A11, SMG6, SNRNP35, SPIN1, SRP14, SRXN1, ST6GALNAC2, SUPT6H, SYDE2, SYNPO2, SYPL1, TAF1, TAF2, TBC1D2, TBL1X, TCP11L2, TEF, TENM1,
TENM2, THY1, TMC1, TMEM260, TMEM35A, TMEM94, TP63, TRAF6, TRAF7, TRIB3, TRIM41, TRIM44, TRIM71, TRMT1, TTC7B, UBE2Z, UBXN7, UGT3A2, URB1, USP28, UTP15, VDAC3, VWF, WDFY4, WDR70,
XPA, XPR1, ZDHHC5, ZNF142, ZNF189, ZNF385A, ZNF624, ZNF771, ZNF92, ZSCAN5A, ZSCAN9
